# semaphorin receptor activity

Organism: Drosophila melanogaster
Source: Gene Ontology annotations
Aspect: molecular function
Evidence codes: IBA biological aspect of ancestor; IEA electronic annotation; TAS traceable author statement

Combining with a semaphorin, and transmitting the signal from one side of the membrane to the other to initiate a change in cell activity.

Genes annotated directly (2):
- PlexA (Plexin A): enables, TAS PMID:12367632; IEA; IBA
- PlexB (Plexin B): enables, IEA; IBA

Identifier: GO:0017154
Parent terms: is a transmembrane signaling receptor activity
